# TG(20:3n6/16:0/20:5(5Z,8Z,11Z,14Z,17Z))

Organism: Homo sapiens
Source: Harmonizome dataset HMDB Metabolites of Enzymes
Set type: metabolite
Association: protein-metabolite associations by manual literature curation
Measurement: association by literature curation

Genes (34):
- APOA1 (apolipoprotein A1)
- APOA4 (apolipoprotein A4)
- APOA5 (apolipoprotein A5)
- APOB (apolipoprotein B)
- APOC3 (apolipoprotein C3)
- APOE (apolipoprotein E)
- CD36 (CD36 molecule (CD36 blood group))
- CEL (carboxyl ester lipase)
- CES1 (carboxylesterase 1)
- CETP (cholesteryl ester transfer protein)
- CPT1A (carnitine palmitoyltransferase 1A)
- CPT1B (carnitine palmitoyltransferase 1B)
- CPT2 (carnitine palmitoyltransferase 2)
- DGAT1 (diacylglycerol O-acyltransferase 1)
- DGAT2 (diacylglycerol O-acyltransferase 2)
- LIPA (lipase A, lysosomal acid type)
- LIPC (lipase C, hepatic type)
- LIPE (lipase E, hormone sensitive type)
- LIPF (lipase F, gastric type)
- LIPG (lipase G, endothelial type)
- LPL (lipoprotein lipase)
- MGLL (monoglyceride lipase)
- MOGAT1 (monoacylglycerol O-acyltransferase 1)
- MOGAT2 (monoacylglycerol O-acyltransferase 2)
- MOGAT3 (monoacylglycerol O-acyltransferase 3)
- MTTP (microsomal triglyceride transfer protein)
- P4HB (prolyl 4-hydroxylase subunit beta)
- PLB1 (phospholipase B1)
- PNLIP (pancreatic lipase)
- PNLIPRP1 (pancreatic lipase related protein 1)
- PNLIPRP2 (pancreatic lipase related protein 2 (gene/pseudogene))
- PNPLA3 (patatin like domain 3, 1-acylglycerol-3-phosphate O-acyltransferase)
- PNPLA4 (patatin like domain 4, phospholipase and triacylglycerol lipase)
- SLC27A1 (solute carrier family 27 member 1)

Link: http://www.hmdb.ca/metabolites/HMDB53685
